GO term: positive regulation of ERK5 cascade
Species: Sus scrofa
Database: Gene Ontology annotations
Description: Any process that activates or increases the frequency, rate or extent of signal transduction mediated by the ERK5 cascade.
Identifier: GO:0070378
Synonyms: positive regulation of BMK cascade; positive regulation of BMK signaling pathway; positive regulation of BMK signalling pathway; positive regulation of BMK1 cascade; positive regulation of ERK5 signaling pathway; positive regulation of MAPK7 cascade
Parent terms: is a positive regulation of MAPK cascade; is a regulation of ERK5 cascade
Regulates: positively regulates ERK5 cascade
Aspect: biological process
Evidence codes: IBA biological aspect of ancestor; IEA electronic annotation

Genes annotated directly (2):
- ALKAL1 (ALK and LTK ligand 1): involved in, IBA; IEA
- ALKAL2 (ALK and LTK ligand 2): involved in, IBA; IEA
